antisocial
Homo sapiens, Harmonizome dataset GeneRIF Biological Term Annotations

Set type: biological term
Association: gene-biological term associations from literature-supported statements describing functions of genes
Measurement: association by literature curation

Genes (13):
- ALDH2 (aldehyde dehydrogenase 2 family member)
- COL25A1 (collagen type XXV alpha 1 chain)
- COMT (catechol-O-methyltransferase)
- DRD2 (dopamine receptor D2)
- DRD4 (dopamine receptor D4)
- GRIN2B (glutamate ionotropic receptor NMDA type subunit 2B)
- HTR1B (5-hydroxytryptamine receptor 1B)
- MAOA (monoamine oxidase A)
- NTRK2 (neurotrophic receptor tyrosine kinase 2)
- SLC6A3 (solute carrier family 6 member 3)
- SLC6A4 (solute carrier family 6 member 4)
- SNAP25 (synaptosome associated protein 25)
- TPH1 (tryptophan hydroxylase 1)
